ZNF155 (zinc finger protein 155)
Homo sapiens, ChEA3 tissue library, lung

Content: genes co-expressed with the factor in samples of this tissue

Co-expressed genes (300):
RP11-198M15.1, PCF11, SLC35D1, NSUN3, RP11-691N7.6, HNRNPA3P5, IHO1, LTB4R2, ELOVL5, NSMCE1, EI24, AC005176.2, FITM2, TRAM1L1, TMEM51, ABCG5, TM9SF1, NDUFA7, DGKA, RP11-157G21.2, PMPCA, TCEA2, SPDYE9, RHOG, FOXF1,
CCZ1, SPDYE11, QPCTL, TSEN2, VN1R1, NISCH, ALDH16A1, FAM86EP, RPL30P14, ARHGAP17, PPP1R14D, MTERF4, TTF1, RWDD2B, DYDC1, PIGG, RETREG2, RPL30P15, MAU2, CCDC107, RP11-568K15.1, SPDYE10, AP006285.1, AP006285.2, MFAP1,
AC009302.2, CRTC1, ITGB1BP1, ATF1, CTD-3105H18.14, WRAP73, ZSCAN20, TRIM56, SPTLC2, STK16, TEX11, RP11-864N7.2, CKAP4, RP4-701O16.5, RP11-358L22.2, RP11-507M3.1, TPTE2P1, CA14, ZNF432, RP11-680E19.1, RCBTB2, FASTKD5, KBTBD3, FSAF1, CPAP,
CDH7, ZNF629, APH1B, SOCS7, ANKS3, UBAC2, NECAP2, KIAA0586, SAG, RPL6P27, FBXO3, CCNQ, CORO6, ZIK1, KCTD20, AL354828.2, SETD1A, MARCKS, FLJ42102, SHLD2, SULT2A1, RBM43, CTD-2192J16.22, FANCF, RTL8B,
ZNF799, TMEM213, THAP9, ANKRD16, LRRC37A5P, FBXL18, AGMAT, GYG1, HS3ST3A1, GEMIN8, AKAP10, ZNF430, DIP2C, CTC-260F20.3, PDCD6IPP2, SIX5, DCAF5, SSR1, HEATR3, ZNF74, PAPOLG, CWC25, TOR1A, SLC36A3, VIPR2,
FICD, GLG1, PHF6, NSUN6, TRIR, HSPA4L, PELO, RNF181, ARF1, NAIF1, AKR1A1, FGFR1, ZNF518B, CIBAR1P2, ARMC9, SGF29, OLFM2, MAK16, ZNF343, CSTF1, RP11-804M7.1, MTCO1P22, AADAT, RUFY2, RP11-449H3.3,
STYX, ZNF630, RSBN1, KLB, MED17, NME4, RPF1, SGTB, GBA1, BCLAF3, COPS7B, ZNF253, RTL8C, CALM2P2, SLC13A4, SHKBP1, ZNF747, GPN2, FKBP14, RPS23P7, CYB5R2, PHKG2, CMB9-22P13.1, ANKLE2, RBM23,
NEMF, PIPSL, GTF2IP23, SYNGR1, MTCO1P2, ZNF567, GZF1, UBA3, FSD1L, CCBE1, PTP4A2, ZBTB49, PDCD2, C8orf48, MTND4P30, AC090958.1, SLC27A5, PRR13, ZNF790, STT3A, UBE2V2, CD151, GTF2H1, SERF1B, RFNG,
MAPKBP1, FEZ2, ZNRF1, TNPO3, HNRNPA1P67, SLC35F5, DNM1L, ATG12, STX4, CCN2, ZMAT5, BRD9, FKBP7, CYP8B1, SDR39U1, C1orf210, ZNF138, CTRL, A4GALT, MTBP, ZNF525, FGF7, EEF1A1P6, HSPB1P1, YBX1P3,
PLA2G2C, CYP3A43, SPRYD7, PPP2R1B, ARCN1, RP11-529H22.1, RPL14P1, RP11-310N16.1, CDK5RAP1, LRPAP1, STIMATE, RBMX2P3, NUDT5, GARS1, FGF1, RP11-29H23.5, MORN4, ATP5PDP1, RP11-730A19.5, RP4-682C21.2, NDUFS4, SCAMP3, MFAP4, DAXX, SEC23A,
ADAM33, FAM180B, C1orf198, HSCB, RP11-577H5.5, NPAP1P3, POM121C, C1D, PDE7B, TBX6, IGBP1P4, ZNF549, GTF2IP11, VDAC1P4, RP11-455G16.1, NPM1P39, ZFP30, LAYN, HCCS, RP11-290O12.1, CSNK1E, ZNF212, RP11-96C23.11, RP11-343B22.2, EME1,
RP11-553P9.1, SPATC1L, ZNF606, NPM1P21, ZNF615, LYPD5, DIPK1A, HNRNPA1P55, YIPF5, MRPS17, ZNF35, PSMG2, XRCC1, MRM2, SEC63, ZFRP1, PLIN3, MRPL4, PHPT1, PCDHGA6, IRS1, AP4M1, RP11-577H5.1, L3MBTL2, ACTL11P
